Gene set: RNA polymerase
Species: Danio rerio
Database: FishEnrichr library KEGG 2019
Set type: genes taking part in a curated pathway

Genes (29):
- polr2j (RNA polymerase II subunit J)
- polr1h (RNA polymerase I subunit H)
- polr3d (polymerase (RNA) III (DNA directed) polypeptide D)
- polr3e (polymerase (RNA) III (DNA directed) polypeptide E)
- polr3b (polymerase (RNA) III (DNA directed) polypeptide B)
- polr2l (RNA polymerase II, I and III subunit L)
- polr2k (RNA polymerase II, I and III subunit K)
- polr2eb (RNA polymerase II, I and III subunit E, b)
- polr3k (polymerase (RNA) III (DNA directed) polypeptide K)
- polr1b (RNA polymerase I subunit B)
- polr2h (RNA polymerase II, I and III subunit H)
- polr2i (RNA polymerase II subunit I)
- polr2f (RNA polymerase II, I and III subunit F)
- polr2a (RNA polymerase II subunit A)
- polr2b (RNA polymerase II subunit B)
- polr3g (polymerase (RNA) III (DNA directed) polypeptide G)
- polr1e (RNA polymerase I subunit E)
- polr2c (RNA polymerase II subunit C)
- polr3c (polymerase (RNA) III (DNA directed) polypeptide C)
- polr3h (polymerase (RNA) III (DNA directed) polypeptide H)
- polr1f (RNA polymerase I subunit F)
- polr2d (RNA polymerase II subunit D)
- polr3a (polymerase (RNA) III (DNA directed) polypeptide A)
- polr3glb (RNA polymerase III subunit GL b)
- polr1c (RNA polymerase I and III subunit C)
- polr3f (polymerase (RNA) III (DNA directed) polypeptide F)
- polr1a (RNA polymerase I subunit A)
- polr1d (RNA polymerase I and III subunit D)
- polr2g (RNA polymerase II subunit G)
